Organism: Homo sapiens
Source: miEAA, GO Annotations indirect mature

microRNAs (42):
- hsa-miR-6732-5p
- hsa-miR-6847-5p
- hsa-miR-6810-5p
- hsa-miR-4651
- hsa-miR-18a-3p
- hsa-miR-4652-5p
- hsa-miR-3144-5p
- hsa-miR-608
- hsa-miR-4483
- hsa-miR-92b-3p
- hsa-miR-338-3p
- hsa-miR-5691
- hsa-miR-3191-3p
- hsa-miR-6769b-5p
- hsa-miR-6748-5p
- hsa-miR-4667-5p
- hsa-miR-4257
- hsa-miR-6745
- hsa-miR-92a-3p
- hsa-miR-1293
- hsa-miR-6769a-5p
- hsa-miR-3907
- hsa-miR-6842-5p
- hsa-miR-8065
- hsa-miR-326
- hsa-miR-32-5p
- hsa-miR-363-5p
- hsa-miR-1229-5p
- hsa-miR-197-5p
- hsa-miR-6752-5p
- hsa-let-7b-5p
- hsa-miR-8089
- hsa-miR-6805-3p
- hsa-miR-6766-5p
- hsa-miR-3194-3p
- hsa-miR-6756-5p
- hsa-miR-330-5p
- hsa-miR-3132
- hsa-miR-637
- hsa-miR-7110-5p
- hsa-miR-7155-5p
- hsa-miR-4700-5p

microRNA set: cell motility involved in cerebral cortex radial glia guided migration (GO:0021814)
